Organism: Mus musculus
Source: miEAA, GO Annotations indirect mature

microRNAs (2):
- mmu-miR-340-5p
- mmu-miR-9-5p

microRNA set: 1-phosphatidyl-1D-myo-inositol 3,5-bisphosphate metabolic process (GO:1903100)
